# host-mediated perturbation of symbiont process

Organism: Bos taurus
Source: Gene Ontology annotations
Aspect: biological process
Evidence codes: IEA electronic annotation

The process in which an host alters or subverts a process in a symbiont organism. The symbiont is defined as the smaller of the organisms involved in a symbiotic interaction.

Genes annotated directly (1):
- ST6GALNAC1 (ST6 N-acetylgalactosaminide alpha-2,6-sialyltransferase 1): involved in, IEA

Further genes annotated to more specific terms (55):
- A0A3Q1MA43
- APCS (amyloid P component, serum)
- APOE (apolipoprotein E)
- CARD9 (caspase recruitment domain family member 9)
- CAV2 (caveolin 2)
- CCL3 (chemokine (C-C motif) ligand 3)
- CCL5 (C-C motif chemokine ligand 5)
- CCL8 (chemokine (C-C motif) ligand 8)
- CCNT1 (cyclin T1)
- CDK9 (cyclin dependent kinase 9)
- CSF1R (colony stimulating factor 1 receptor)
- CTDP1 (CTD phosphatase subunit 1)
- CX3CR1 (C-X3-C motif chemokine receptor 1)
- EEA1 (early endosome antigen 1)
- EP300 (E1A binding protein p300)
- FBXL2 (F-box and leucine rich repeat protein 2)
- GSN (gelsolin)
- HDAC1 (histone deacetylase 1)
- HMGA2 (high mobility group AT-hook 2)
- HMOX1 (heme oxygenase 1)
- HMOX2 (heme oxygenase 2)
- IGF2R (insulin like growth factor 2 receptor)
- INPP5K (inositol polyphosphate-5-phosphatase K)
- JUN (Jun proto-oncogene, AP-1 transcription factor subunit)
- LEF1 (lymphoid enhancer binding factor 1)
- LOC112441484 (interferon-induced transmembrane protein 3)
- LOC112444847 (interferon-induced transmembrane protein 1)
- MID2 (midline 2)
- NAPEPLD (N-acyl phosphatidylethanolamine phospholipase D)
- NOD2 (nucleotide binding oligomerization domain containing 2)
- PIK3C2G (phosphatidylinositol-4-phosphate 3-kinase catalytic subunit type 2 gamma)
- POU2F3 (POU class 2 homeobox 3)
- PPIB (peptidylprolyl isomerase B)
- PPP1R15A (protein phosphatase 1 regulatory subunit 15A)
- PSMC3 (proteasome 26S subunit, ATPase 3)
- PTGDS (prostaglandin D2 synthase)
- PTX3 (pentraxin 3)
- ROCK2 (Rho associated coiled-coil containing protein kinase 2)
- RRP1B (ribosomal RNA processing 1B)
- SMARCA4 (SWI/SNF related, matrix associated, actin dependent regulator of chromatin, subfamily a, member 4)
- SMARCB1 (SWI/SNF related, matrix associated, actin dependent regulator of chromatin, subfamily b, member 1)
- SNW1 (SNW domain containing 1)
- SP1 (Sp1 transcription factor)
- TARDBP (TAR DNA binding protein)
- TBC1D20 (TBC1 domain family member 20)
- TMEFF1 (transmembrane protein with EGF like and two follistatin like domains 1)
- TRIM10 (tripartite motif containing 10)
- TRIM11 (tripartite motif containing 11)
- TRIM17 (tripartite motif containing 17)
- TRIM26 (tripartite motif containing 26)
- TRIM59 (tripartite motif containing 59)
- TRIM8 (tripartite motif containing 8)
- ZC3H12A (zinc finger CCCH-type containing 12A)
- ZDHHC9 (zinc finger DHHC-type palmitoyltransferase 9)
- ZNF639 (zinc finger protein 639)

Identifier: GO:0051851
Synonyms: modulation by host of symbiont process
Parent terms: is a modulation of process of another organism
Child terms with annotated genes: host-mediated perturbation of viral process (39); host-mediated suppression of symbiont invasion (14); host-mediated modulation of intestinal microbiota composition (5)
